Gene set: SLC12A5
Species: Homo sapiens
Database: Harmonizome dataset Pathway Commons Protein-Protein Interactions
Description: solute carrier family 12 (potassium/chloride transporter), member 5. K-Cl cotransporters are proteins that lower intracellular chloride concentrations below the electrochemical equilibrium potential. The protein encoded by this gene is an integral membrane K-Cl cotransporter that can function in either a net efflux or influx pathway, depending on the chemical concentration gradients of potassium and chloride. The encoded protein can act as a homomultimer, or as a heteromultimer with other K-Cl cotransporters, to maintain chloride homeostasis in neurons. Alternative splicing results in two transcript variants encoding different isoforms. [provided by RefSeq, Sep 2008] (NCBI Entrez Gene Database, 57468)
Link: http://www.ncbi.nlm.nih.gov/gene/57468
Set type: interacting protein
Association: protein-protein associations from low-throughput or high-throughput protein-protein interaction data
Measurement: association by data aggregation

Genes (1):
AGT
